Organism: Homo sapiens
Source: Enrichr library Rare Diseases GeneRIF ARCHS4 Predictions
Set type: genes associated with a disease
Resource: https://www.ncbi.nlm.nih.gov/gene/about-generif

Genes (200):
ABCE1, ACADM, ACAT1, ACTN2, ADSL, ADSS1, AGL, AIMP2, ATP5F1A, ATP5F1B, ATP5F1C, ATP5MC1, ATP5PB, BCCIP, BMS1, BRIX1, C10orf71, CACYBP, CAND2, CCNC, CCT2, CCT3, CCT4, CCT5, CCT6A,
CCT7, CCT8, CDC123, CDC6, CEP85, CHCHD4, CKM, CKMT2, CMYA5, CNBP, COA4, COPS3, COX6A2, CSE1L, CSRP3, CUTC, CYCS, DARS2, DCAF13, DDX21, DHRS7C, DLAT, DLD, DRG1, EEF1E1,
EIF1AX, EIF2S1, EIF3I, EIF3M, EPRS1, ETFA, EXOSC3, FBXO40, FITM1, G3BP1, GART, GGCT, GLO1, GLRX3, GMNN, GOT1, GOT2, GPATCH4, GRPEL1, GTPBP4, H2AZ1, HAX1, HNRNPC, HRC, HSP90AB1,
HSPA8, HSPA9, HSPD1, IARS1, ILF2, IMPDH2, LARP4, LDB3, LDHB, LMOD2, LRPPRC, LRRC14B, LRRC2, LRRC39, LYPLA1, MAD2L1, MB, MCM4, MDH1, MDH2, MRPL15, MRPL19, MRPL3, MRPL37, MRPL39,
MRPL47, MRPS10, MRPS15, MRPS22, MRPS27, MRPS7, MSH2, MTHFD1, MYH7, MYL3, MYOM1, MYOM2, MYPN, NAA15, NAA50, NAE1, NARS1, NDC1, NDUFAB1, NDUFS1, NDUFV2, NHP2, NME1, NMRK2, NOLC1,
NOP16, NPM1, NRAP, PA2G4, PAICS, PAK1IP1, PCCB, PCMT1, PDCD5, PDHA1, PERM1, PGAM2, PHB1, PPA1, PPAT, PPP1R3A, PRDX1, PRDX3, PSMA2, PSMA3, PSMA4, PSMA5, PSMB1, PSMB5, PSMC2,
PSMD11, PSMD14, PSMG1, PTGES3, RAN, RFC3, RFC4, RPF2, RPL3L, RRP1B, RSL1D1, RUVBL1, SDHB, SDHD, SF3A3, SH3BGR, SLC25A5, SMCO1, SNRNP40, SNRPA1, SRL, SSBP1, STOML2, STRAP, STYXL2,
TCAP, TFAM, TIMCC, TIMM23, TNNC1, TNNT1, TOMM22, TOMM5, TRAP1, TRDN, TRIM54, TSR1, TXLNB, UQCRC1, UQCRFS1, USP13, VDAC1, VDAC2, VRK1, WDR3, WDR43, WDR77, XIRP2, XRCC5, XRCC6

Gene set: Multiple respiratory chain enzyme deficiencies
